cardiac muscle cell development (GO:0055013)
Mus musculus, miEAA, GO Annotations indirect mature

microRNAs (82):
- mmu-miR-466l-3p
- mmu-miR-666-3p
- mmu-miR-16-5p
- mmu-miR-499-5p
- mmu-miR-218-5p
- mmu-miR-495-3p
- mmu-miR-692
- mmu-miR-9-5p
- mmu-miR-34b-5p
- mmu-miR-93-5p
- mmu-miR-124-5p
- mmu-miR-669f-3p
- mmu-miR-466f-3p
- mmu-miR-541-5p
- mmu-miR-1942
- mmu-miR-1a-3p
- mmu-miR-17-5p
- mmu-miR-362-5p
- mmu-miR-24-3p
- mmu-miR-17-3p
- mmu-miR-329-3p
- mmu-miR-362-3p
- mmu-miR-19b-3p
- mmu-miR-126a-3p
- mmu-miR-669a-5p
- mmu-miR-340-5p
- mmu-miR-3473c
- mmu-miR-706
- mmu-miR-1199-5p
- mmu-miR-764-5p
- mmu-miR-3071-5p
- mmu-miR-188-5p
- mmu-miR-466e-3p
- mmu-miR-150-5p
- mmu-miR-301b-3p
- mmu-miR-669p-5p
- mmu-miR-539-3p
- mmu-miR-344d-3p
- mmu-miR-5104
- mmu-miR-539-5p
- mmu-miR-125b-1-3p
- mmu-miR-136-5p
- mmu-miR-466i-3p
- mmu-miR-3065-5p
- mmu-miR-381-3p
- mmu-miR-669l-5p
- mmu-miR-5126
- mmu-miR-694
- mmu-miR-363-5p
- mmu-miR-344e-3p
- mmu-miR-20a-5p
- mmu-miR-338-5p
- mmu-miR-590-3p
- mmu-miR-181a-5p
- mmu-miR-466n-3p
- mmu-miR-466i-5p
- mmu-miR-501-5p
- mmu-miR-669f-5p
- mmu-miR-466q
- mmu-miR-199a-5p
- mmu-miR-20b-5p
- mmu-miR-2136
- mmu-miR-1192
- mmu-miR-149-5p
- mmu-miR-467g
- mmu-miR-29b-3p
- mmu-miR-466d-3p
- mmu-miR-466d-5p
- mmu-miR-146a-5p
- mmu-miR-148a-3p
- mmu-miR-99b-5p
- mmu-miR-669m-3p
- mmu-miR-466a-3p
- mmu-miR-297b-3p
- mmu-miR-5107-5p
- mmu-miR-466l-5p
- mmu-miR-410-3p
- mmu-miR-15a-5p
- mmu-let-7b-5p
- mmu-miR-370-3p
- mmu-miR-466k
- mmu-miR-106a-5p
